hsa04912 GnRH signaling pathway
Homo sapiens, miEAA, miRWalk Pathways mature

microRNAs (131):
- hsa-let-7a-5p
- hsa-let-7b-5p
- hsa-let-7c-5p
- hsa-let-7d-5p
- hsa-let-7g-5p
- hsa-miR-1-3p
- hsa-miR-100-5p
- hsa-miR-101-3p
- hsa-miR-106b-5p
- hsa-miR-10a-5p
- hsa-miR-122-5p
- hsa-miR-1226-3p
- hsa-miR-124-3p
- hsa-miR-125a-5p
- hsa-miR-125b-5p
- hsa-miR-126-3p
- hsa-miR-128-3p
- hsa-miR-1296-5p
- hsa-miR-1301-3p
- hsa-miR-132-3p
- hsa-miR-133a-3p
- hsa-miR-133b
- hsa-miR-137-3p
- hsa-miR-140-3p
- hsa-miR-141-3p
- hsa-miR-142-3p
- hsa-miR-143-3p
- hsa-miR-145-5p
- hsa-miR-146a-5p
- hsa-miR-146b-5p
- hsa-miR-148a-3p
- hsa-miR-148b-3p
- hsa-miR-149-5p
- hsa-miR-155-5p
- hsa-miR-15a-5p
- hsa-miR-15b-5p
- hsa-miR-16-5p
- hsa-miR-17-3p
- hsa-miR-17-5p
- hsa-miR-181a-5p
- hsa-miR-181c-5p
- hsa-miR-181d-5p
- hsa-miR-182-5p
- hsa-miR-185-5p
- hsa-miR-186-5p
- hsa-miR-18a-3p
- hsa-miR-192-5p
- hsa-miR-193b-3p
- hsa-miR-194-5p
- hsa-miR-195-5p
- hsa-miR-196b-5p
- hsa-miR-197-3p
- hsa-miR-199a-3p
- hsa-miR-19b-3p
- hsa-miR-200a-3p
- hsa-miR-205-5p
- hsa-miR-20a-5p
- hsa-miR-21-5p
- hsa-miR-214-3p
- hsa-miR-215-5p
- hsa-miR-216a-5p
- hsa-miR-217-5p
- hsa-miR-219a-5p
- hsa-miR-22-3p
- hsa-miR-224-5p
- hsa-miR-23b-3p
- hsa-miR-24-2-5p
- hsa-miR-24-3p
- hsa-miR-25-3p
- hsa-miR-26a-5p
- hsa-miR-26b-5p
- hsa-miR-27a-3p
- hsa-miR-27b-3p
- hsa-miR-28-5p
- hsa-miR-296-3p
- hsa-miR-29a-3p
- hsa-miR-29b-3p
- hsa-miR-29c-3p
- hsa-miR-301b-3p
- hsa-miR-30a-5p
- hsa-miR-30c-5p
- hsa-miR-32-5p
- hsa-miR-320a-3p
- hsa-miR-320b
- hsa-miR-324-3p
- hsa-miR-324-5p
- hsa-miR-330-3p
- hsa-miR-331-3p
- hsa-miR-335-5p
- hsa-miR-338-3p
- hsa-miR-33a-5p
- hsa-miR-33b-5p
- hsa-miR-340-5p
- hsa-miR-342-3p
- hsa-miR-34a-5p
- hsa-miR-365a-3p
- hsa-miR-375-3p
- hsa-miR-378a-3p
- hsa-miR-421
- hsa-miR-423-3p
- hsa-miR-423-5p
- hsa-miR-424-5p
- hsa-miR-425-5p
- hsa-miR-433-3p
- hsa-miR-449c-5p
- hsa-miR-451a
- hsa-miR-483-5p
- hsa-miR-484
- hsa-miR-497-5p
- hsa-miR-505-3p
- hsa-miR-520b-3p
- hsa-miR-542-5p
- hsa-miR-598-3p
- hsa-miR-608
- hsa-miR-615-3p
- hsa-miR-622
- hsa-miR-7-5p
- hsa-miR-744-5p
- hsa-miR-766-3p
- hsa-miR-769-5p
- hsa-miR-877-3p
- hsa-miR-877-5p
- hsa-miR-9-5p
- hsa-miR-92a-3p
- hsa-miR-92b-3p
- hsa-miR-93-3p
- hsa-miR-93-5p
- hsa-miR-935
- hsa-miR-96-5p
- hsa-miR-98-5p
- hsa-miR-99a-5p
